Factor: NFE2L2 (NFE2 like bZIP transcription factor 2) (part 2 of 3)
Species: Homo sapiens
Database: GTRD 20.06
Method: at least one ChIP-seq meta-cluster of the factor in the promoter, -1000 to +100 bp from the transcription start site

Bound genes, continued:
TAT-AS1 RPL37A SCYL1 HNRNPUL2 RMDN3 AMDHD2 RAB8A HDAC4-AS1 MTHFR ADCK5 MRTFB LOC124909401 ENSG00000217801 GARIN5A ENSG00000260806 LRRC2-AS1 TLR6 ENSG00000280265 ENSG00000246889 RAB23 SNORA7A SLC36A1 WDR48 POU2F1 GOLGB1
NMNAT1 SRSF3 INO80B-WBP1 ENSG00000276397 ARFRP1 UCHL1 MIR7845 PTH PIP5KL1 TRUB2 LOC105377797 LINC01098 AC117394.2 MOCS2-DT AATBC TMSB4X ENSG00000260714 CCDC138 ENSG00000253603 GMPR2 NINL ENSG00000253893 ERC1 AC068418.1 NCK1
GLDN SH3TC1 PTPN18 SPDYA SULT1A2 C1orf74 AP003419.3 LYRM4 CD59 ENSG00000271991 HNRNPAB AL136982.7 THEM4 ENSG00000272721 RAB3GAP2 TEKT3 GMCL1 MT1F C2CD2 LNPEP CSTF2 RNF167 TCTA MIR4439 MACO1
PTPN4 STAT3 KLF4 IL1RAP L2HGDH TRIM25 C1orf198 MAPK7 ENSG00000257052 EVI5 HSDL1 RIPK2 DALRD3 AC083843.2 PRKRIP1 BORCS8 AP4E1 ZDHHC3 MST1R ENSG00000248925 MBD3 ENSG00000269921 TUBA4B FERMT2 TWF2-DT
ENSG00000267278 ENSG00000279584 UBE2Z ENSG00000279254 MBD6 DGAT2L6 RINT1 SNHG28 MRPS5 RBBP6 THEM6 METTL15 MT1E RPS24 OLFM1 CNDP2 COMMD9 PGAP3 CEBPA PRPF31 DDX39B TEDC1 OGFOD2 MIR583HG BYSL
RBBP5 IKBKG ENSG00000283321 KAZALD1-DT RPS26 ENSG00000226427 LAD1 CPEB3 MIR3622B IKZF4 PUM1 TAF1C PMP22 ENSG00000272523 RPS2 PPT2 RPS2P46 LOC124900268 DENND2B ADGRL2 CIAO2A NLGN2 TNFAIP6 PHF19 PSPH
ESR2 ATP5MC1 PPP4R3A RNU6-137P AL121890.5 MRPL27 ETV4 SF3A1 BMS1 MIA2 EEF1D CHMP1A MISFA ZNF606-AS1 EMC3 SIKE1 ENSG00000262001 RNVU1-15 RAD51AP1 FAM107B MTCH2 LINC02366 MFN2 ZSCAN9 NR2F6
WWOX AC068724.1 TCTN1 ZNF558 PDF VGLL3 BKGD MKLN1 MGAT2 WDR24 GMNC ENSG00000278144 USP3 MYH9-DT SZRD1 CACNB3 EEFSEC PPP2CA PRPF38A ZNF687-AS1 AC010223.1 AC121761.2 MAP3K21 SCAP EXOSC3
TNFRSF10A ENSG00000274836 LIFR-AS1 SAMD4B AC093503.1 HCG18 PTRH1 LGR4 ENSG00000272662 SLC67A1 YDJC VAMP1 ACTG1 ENSG00000249494 CCDC87 GGCX ENSG00000197182 TM4SF1-AS1 LTA4H PPP1R12A ENSG00000177337 PYGO2 NQO2 CCN2 ENSG00000255790
CYP4F11 NARF-AS2 FKBP7 NRDE2 ZNF3 AC084018.2 TMEM230 DNAH5-AS1 KLHL18 AC010132.4 JPT2 SPPL3 ASB16 SGK2 WDFY3 TAF12 RTF2 MIMS1 SPPL2A ATL1 COL1A1 ATP6V0A1 PSMC3 LINC00339 PMS1
COMT MDM4 MRM3 GLYR1 LINC01484 MT1X NGLY1 LAMB2 ARPC5 CLEC2D AC138932.5 IMPA1 AKR1D1 HAVCR1 TEX19 UBE2I SQSTM1 BMP2K RNU6-268P NHERF2 C14orf93 ABCC3 ZNF222 IL18R1 MICAL2
ENSG00000227946 MGAT4B BICD1 PPAN-P2RY11 PRMT9 GSTM3 LARP7 ACAD10 CROCCP2 TBCK LINC01812 RN7SKP193 ENSG00000267179 CTDNEP1 PEX19 LARP1 AK5 AC134349.1 SNHG29 ZNF778 TM9SF3 ITPR1 WARS1 SNX29 LIN54
MRPL51 MRPS18C AP001269.4 SLF2 ATPSCKMT MIR4530 PECR CCAR2 TLN1 PNP BTG3 PSMA6 DAXX S100Z ENSG00000259717 SLC1A5 NDUFV1 INTS4 ZNF768 ARHGEF1 ERP44 ZNF594 AAR2 JADE1 ZNF133
ENSG00000267022 PSMD14-DT ZNF248 STMN1 AL512506.1 LOC105372705 MKNK2 WDR59 SARS1 ENSG00000223478 MIDN PDCL3 PMPCB NFYB CIMAP1C ENSG00000225675 FRAS1 ZBTB11 AP000769.2 RPP14 ANKRD9 LAMTOR5-AS1 RTL5 NFE2L1-DT MKRN2
ANKRD54 DPP9 TUFT1 ENSG00000264538 RNU6-918P SDHC STK3 LOC124903667 WDR74 ENSG00000228791 ENSG00000253320 AC009097.4 SNAP23 MIDEAS LRRC8D ENSG00000223473 UBE2N LAMA5 DNAAF19 SGSH TUBGCP5 ANO7 PLAG1 ENSG00000255507 RN7SL385P
PITRM1 CLDN6 ACAP3 SPATA41 CUL5 SCNN1A CHTF18 CD164 CCNE2 NAA38 C7orf25 CHMP7 ENSG00000247324 KLF13 FAM117A ALG14 RNLS CLUH VRK1 ARMC6 GAPDH ANKRD49 BICD1-AS1 HPS4 ZNF436
SRRM2-AS1 ZNF692 ARHGEF7 PKDCC MED28-DT UGT1A6 RRAS2 POLR1E PFAS SUGP2 TSSC4 AMOTL1 TTLL12 OSBP TMEM50B ENSG00000273734 CRTAP DDIT4 LINC00547 H3C4 DNAAF11 LINC02090 COQ9 RNU6-563P SEC63
MRPL21 KLF2-DT ENSG00000264070 SMIM13 ENSG00000237352 CAV2-DT CASD1 ATF6-DT PTCD3 NOP9 RNA5SP283 PTDSS1 COX5B TPO RBM4B RABGAP1 LOC124904332 RTN4 SLC19A3 VPS4A NARS1 TCEANC LAMTOR4 SKP2 SH3RF2
NCBP1 AP001178.3 EML3 ENSG00000260488 TMCC1 MRPS14 HMGB3 CEP78 LRRC4 LOC388282 PPP1R21 CHMP1B POLR1G NPC2 ZMPSTE24 C9orf85 TMEM209 B2M ALDH1A2 PNN AL031670.1 ATP5PO ENSG00000239332 CKLF TEKT5
HNRNPUL2-BSCL2 TRPC4AP RFWD3 ENSG00000267174 IFT38 ABCG2 PPP1R14B MTRR ENSG00000261045 DMTF1 MIR23A MIR4519 KCTD10 SOCS3 RNU1-62P LY9 PPP1R3E MANF SMIM10L1 SMIM20 GCC2 STAM PSMA3-AS1 AC116021.1 PDCD6
NELFCD THOC1 COPZ1 PSMC3IP FAM149B1 LOC124900430 PNO1 TXNDC11 DNAJA2-DT NFE2 ENSG00000276784 CDK5RAP2 VPS37D CCDC121 SNHG19 ENSG00000112541 TNPO1 GFER IVNS1ABP PPM1L DYRK2 LINC01888 TSKU-AS1 AL683887.1 ENSG00000253798
APPBP2 LMCD1 SMTN AP1M1 ENSG00000257155 COQ7-DT TPM4 ENSG00000271040 AL138762.1 GALNT11 AARS1 TMEM138 SRP14 EFNA3 CFAP91 HMMR DSN1 FTX ENSG00000275161 RBM14-RBM4 TSPAN8 STK17A LUC7L PDLIM7 AC010198.1
RNU6-1003P PDE3A GOT1 CYRIB HM13 INTS7 NBPF12 SEC22C DKKL1 FOXO3 CCDC39-AS1 HAUS8 EIF2D KHSRP SLC9A6 CACUL1 DPP3 RF02164 TMEM39B SNX6 RCCD1 ZKSCAN1 TMCO5A PIK3C2A IL6ST-DT
DENND5B ENSG00000278862 ARHGEF25 PIKFYVE DNAH11 OGDHL ENSG00000260342 ADAM17 DUSP28 LRCH4 BNIP2 OR5M11 CBX5 SPIRE1 PMS2 DCAKD AL158835.2 COXFA4L2 H4C5 GATAD2A ENSG00000223398 RPL36A-HNRNPH2 LOC124900476 SLC26A2 RNF103
KMT5A HNRNPH2 PRMT5-DT ARF3 CFAP45 ZC3H4 TMEM17 ENSG00000226965 AC005332.1 RN7SL1 AC097451.1 TMEM120B LINC00602 TUBD1 MCM8 MORN4 TAF6 DENND10 ENSG00000240875 ENSG00000151327 ENSG00000197943 BMAL1 TSC22D2 SAMD11 ENSG00000280987
Z93930.2 CKS2 ANKRD55-AS1 AGR2 ACOX3 LINC02015 BRI3 FBXL12 PDE5A PSMG3 METTL14 ABCA17P HMGXB3 AL161640.1 NOC4L CCNF ENSG00000254610 NDST1 WDR83OS NEK4 TFAP2A CDK2AP2 RNASEH2B PLEKHN1 ABTB2
ACP3 RIOX1 KRTAP3-1 METTL14-DT MTIF2 RSBN1 ABCB7 ENSG00000234678 ZNF436-AS1 UQCRH XYLT2 NFAT5 LYRM7 LINC02569 FLOT1 DYNLT3 ATAD1 LRRC20 ZNF510 C19orf53 SLC30A1 SMKR1 CCDC159 PPOX NPHS1
GPRC5A ACADL RSL1D1 ENSG00000272400 LOC101928994 ENSG00000249898 ZNF74 HECW1 AC103702.1 SRSF1 ENSG00000260281 TZMP1 ENTPD6 SERPINI1 ENSG00000275395 KRT4 PRDM10 SRSF5 RCOR3 ACHE UBE3D FBXW11 ACTR3 USE1 ABHD16A
CCDC183 RAVER1 VCAM1 RPL37A-DT HIP1 ENSG00000271855 SMARCAL1 AKR1C3 ENSG00000261886 SP2 THTPA HEXIM1 ASAH2B VCF2 SOX6 TINF2 MDP1 KDM1A ENSG00000225138 ZNF461 KIAA1191 CTDSPL2 FAM120A TCF12 SLC12A9
SMG1P1 YTHDC2 GIN1 ATM ARHGAP33 KICS2 PCGF3-AS1 SPON1 ZFTRAF1 MED15 PKP3 GRN ENSG00000181222 PRDX4 RNA5SP371 ENSG00000231707 CYP4F12 ENSG00000206828 SLC25A33 PHF12 MIR3913-1 LOC105371062 FBXL18 TUBGCP2 LOC124904411
NCKIPSD MINDY2-DT CAMSAP2 FIP1L1 NUPR1 RPA2 CCDC7 GINS3 GNE C8orf48 KRT18P65 TOMM40 DYNC1LI2 CCDC85C TP53RK ENSG00000258311 MRM1 MTO1 FAM187A TRIO SNX15 NOL11 ZNF101 ZNF490 PRMT2IP
GSTCD KHNYN CUEDC1 ACACA RPL17-C18orf32 IL34 BLTP3A TRMT10C TTC31 FLCN TBC1D31 PGLS-DT UBXN8 SLC8B1 KCTD20 PTBP1 BTG2 RPS15 FAM53A YME1L1 FAM185A TPK1 IFT88 SNRPF-DT MTERF4
FAM174B CWC25 RNU6-304P F3 SEC24A NHEJ1 PSMD3 MED29 BCL6 ENSG00000255236 COMMD3-BMI1 ENSG00000282682 ZNF19 GOT2 ARPC4-TTLL3 RNF187 SGF29 FZD6 FUBP1 CCZ1P1 ZGRF1 INTS15 EIF4B SLC22A23 SLFN12
KLHL22 ENSG00000274760 JOSD1 SIK3 EIF3E LDLR TNPO2 HERPUD1 RBM47 AC078850.2 VCPIP1 COASY RIMOC1 CDC42EP2 VASN AC139149.1 GPR35 OTULIN GNA13 MAPRE2 ENSG00000255835 ACOT2 MALAT1 S100PBP UQCC4
GFPT2 NUCB2 JUP MRNIP CDC26 NRG1 COX16 BRF2 DOK1 SEMA3A DNAJB11 FAM86B3P ZFYVE16 NPM1 EDRF1-DT CELSR1 FRMD6 AL023803.3 ENSG00000241143 NARS2 ARHGEF26 EIF3H POLE4 BRIP1 TBC1D2
PPM1J C1QTNF7 RNU11 ZNF84-DT TMCO6 ARFIP2 ENSG00000228201 SSB TEX14 MSMO1 ARHGAP5 RNU6-323P RABL6 ESCO1 GGT1 MIR4512 CEP170B AC025283.2 ENKUR HS2ST1 B3GNT7 DBP CNPY2 HDAC2 MRPL44
POLDIP3 SLU7 ENSG00000271119 RNFT1-DT ESRRA LBR INHBA ZNF532 MOB3A AL138831.2 MAN2A2 BCAM GNAQ MMAB RPL14 HACL2 SLC16A1 ZBTB17 ZDHHC4 TIMM44 HMGB2 NME7 TM4SF19-AS1 NHLRC1 PRKG2-AS1
RBM8A TRIT1 GADD45G FBXO36 SRP54 STEAP1 ATP5MF AC005332.4 CD22 KAT6B ZNF576 ESRP2 HIVEP1 ENSG00000236053 UBQLN1-AS1 RNMT PTP4A1 SLC22A7 AL390962.1 IGFBP6 PHF14 ENSG00000260156 DDX19B PLEKHO1 RAB14
ZBED8L HSH2D SNRPB RNF170 SNX9 TSHZ1 SMIM12 TRIM29 NTPCR GLUD1P3 ACKR2 SUPV3L1 VDAC3 EIF2B4 TBX6 WNT2B PRKG1 AGK-DT MLEC TYK2 ENSG00000238058 CCDC124 AL590787.1 DYNC1LI1 NUP155
FASTKD4 MAFG MIR4263 WIPF1 MKNK1 ENSG00000236591 TEX41 DHCR7 OTUD6B POLR2G TMA16 METTL21A HEXD EIF2B1 TXN2 BECN1 MRPS28 ACVR1 TGS1 CAMSAP1 ZNF84 RPGRIP1L LMBR1 AF129075.2 KIF27
UROS PCMTD1 NEDD1 ANKRD17 SSH2 DARS2 ENSG00000278513 KLRD1 UBE2W NOX5 OR4D6 PDXDC1 POLD3 AC092720.1 ENSG00000242337 LRRC9 DNAJC25-GNG10 PPP4R3B-DT ENSG00000158169 AC103724.3 ENSG00000256646 NECAP1 SCNN1G SELENOH ENO1-AS1
BTRC PMF1 ELP6 AL162258.2 PDE4A P2RY6 SGSM2 NAV3 CDC25C ABCF3 CAMLG DPH3 SNORD30 KXD1 PRKCG SMC3 AP000347.2 MYCBP2 DPYSL3 AC004702.1 AC090206.1 RRAS HIGD2B TACC2 LRP2BP
TAF10 MCEE UGDH-AS1 ENSG00000230918 AC027288.1 PPIG VIRMA LOC100505985 RNF26 PITHD1 ENSG00000228420 CCDC88A PHB2 LCN2 AC099684.3 SAP130 MUC12-AS1 NPRL2 SPART-AS1 DYNC1I1 PRCP ZNF644 RNU6-925P RNU6-411P PYCR2
TRIM46 PGAM5 AP002433.1 SLC38A7 CORO1C ENSG00000228801 MIR760 CTH ZNF524 ENSG00000221031 ENSG00000258924 SART3 USP36 SLC7A6 MRPL33 BRWD1 ENAH AP000936.1 WDR6 AC114489.1 SPAG4 MEST AC009951.5 GJC1 CHML
DNHD1 MT-CYB TPT1 RPAP1 AC007250.1 SERBP1 INTS13 NUP188 ENSG00000261832 PLEKHG1 VSIG10L ASB13 PURB ENSG00000283411 SRPK1 NUBP2 ZNF271P AC011373.1 ATRN OSCP1 PAICS GLS MIGA2 USP15 SLC71A1
SLC17A5 COMMD2 ZNF552 MCOLN1 MT-RNR2 USP47 LOC105375344 NAB1 SRPX2 ZNF615 ENO1 POGK TOPORS ENSG00000277397 ENSG00000105889 STKLD1 RCBTB2 CCNC TLCD2 IFI27L1 FBXO7 RTL10 AC135279.4 ZNF480 TMEM53
FLRT2 TP53 ZNF451 NHP2 SLC25A4 ASB9 CNOT3 NFATC2IP MCL1 GOLPH3 RFXANK DNAJC3-DT CUX1 TGDS TPI1P2 KLC4 PIAS3 RANBP3-DT SPICE1 UTP3 ENSG00000267751 FRG1HP ENSG00000232663 DDI2 ENSG00000258179
PTGR1 CERCAM FABP6 HES4 TRIM50 AC023669.1 ENSG00000270332 TCEA2 SLC35H1 ABCB9 ZNF541 DR1 PRADC1 AC010761.2 PER2 MRPS16 TMEM87A NEBL MAST1 ACTR8 FIZ1 KMT5C E2F3 ID2-AS1 SCAMP4
SCML2 DPY19L1 KIF20A ENSG00000280440 ENSG00000277524 RFC1 RNASEK AC110285.6 PRKCSH ENSG00000246334 VAMP8 SLC46A3 HACD2 FZD9 RPSAP31 POLR2E CCNO LAMTOR5 EFTUD2 AC087521.3 ZNF76 ACAP2 NOTCH1 MINDY2 SEPTIN2
HIRIP3 GPN1 GNAL CNBP RPL4P6 LOC102546299 TNFRSF19 RN7SL371P PAN3 MICOS13 LOC124902280 COG2 TPD52 ZNF747 DMXL2 CDCA4 SVIP PPM1H ENSG00000272524 PRRG2 TRAF3IP2 SNRPA1 PPP5D1P FARP2 ARHGAP19
PABIR3 ENSG00000283299 RPL7A SPATA2 TYRO3 SNORA71D PSMD9 VARS2 BAG2 ENSG00000255568 PRR13 ENSG00000271888 PIGR ENSG00000251003 TMIGD3 ENSG00000230438 TRIM34 ENSG00000215838 SIVA1 ENSG00000265888 SLC12A8 COG5 ENSG00000245910 SECISBP2L ZDHHC6
FER TRIM16 USP54 TK2 DACT3 PTGER4 GAS6 LOC102723324 OPA1 LACTB RNU6-430P GLOD4 CFAP99 CCT5 MTOR MTF1 INTS9 COXFA4 FBXO42 TRAF1 ECI1 ZNF611 THADA ENSG00000252192 HYAL3
DNAJC3 ORC5 ZNF391 FLYWCH1 ZBTB26 EIPR1 RELN RPS21 STIL ZNF286A EIF3G DCUN1D2 ENSG00000214439 PARP16 SNAP25-AS1 PPP1R15B PLSCR3 NBPF25P ARMC1 STK16 PFN2 ENSG00000278951 FEM1C ENSG00000214546 MED26
THUMPD1 MIR4999 AC092130.1 IGSF23 KIF20B SULT1A1 BCL2L1 LOC124901619 ADRA1B USHBP1 EIF5 MYO5B GPCPD1 MRPL43 NAV2 ENSG00000234784 YJU2B WDR7 GOLGA5 PARAIL EPB41 PAQR5 GPR146 PXN LOXL1
RABIF ZDHHC7 NMRAL2P ENSG00000223745 ENSG00000226570 SBDSP1 B4GAT1-DT AC005632.3 HSP90B2P NDUFAB1 PCNX4 TAF11 GPAM HAUS4 GMPPB ENSG00000279859 ZNF594-DT CDC14B TIMM9 SART1 GOLM2 YIPF6 LINC02983 XXYLT1 SNORD25
TACC3 ENSG00000267858 PLEKHM1P1 EXD1 LRRC8E ENSG00000273269 NFKBIZ CALCOCO2 GPRC5D-AS1 RGL1 YIPF3 ENSG00000256292 AP1G1 WHR1 C4orf33 CBFA2T2 PDPR TRMT9B CHCHD3 EXD2 RHOQ LIAS PRRC2B TATDN3 AL392046.1
RAP1B HSPA1B MARVELD3 CBLL1 TAF1B G3BP2 RN7SL521P ENSG00000257327 UCHL1-DT ADRA1A CIROZ SERPINA6 EIF2B3 XKR8 AGAP1 KIF2C ENSG00000283635 ATAD3B CDCA5 ATP13A1 EMC10 MSL2 ORMDL2 SNAI3 TMEM60
SNORD48 KPNB1 ROM1 ZP3 UPK3A CYTH1 ALDH3A2 MGMT EFCAB13 ANKRD7 FNDC3B POLR3F MATN1-AS1 AC015802.4 VPS36 MET EIF4H XPNPEP3 ZNF581 SORBS3 RNF40 U47924.2 KCNN3 KCMF1 ENSG00000233858
LNX1 GIT1 LMTK2 KCNH3 ACTR3C RRP1 ENSG00000258790 KRTAP2-4 HTATIP2 NFKBIB TMEM167B-DT SERP1 DTWD1 MAP3K7CL SDAD1P1 ENSG00000151067 REN C12orf76 ZDHHC12 ATP13A4 PRDX6 ENSG00000280607 DCAF16 RAB3B DUSP5
SNORA78 IFT70B PRR3 KRT17 BCAS1 RBL2 SERTAD3 PSMC1 TMPPE TRIM26 DONSON NDUFA5 TNRC18 ATPAF2 LOC107984948 EPB41L4B TUT7 RFTN1 AL359636.1 AP5S1 MAGT1 AC135048.3 CIP2A LAX1 BABAM2
ARL4D HBB KIFC2 LINC01605 SHOC2 OR10S1 KHK CHCHD1 TMEM14C NFATC3 PLEKHJ1 TMEM62 TOE1 KGD4 ATG5 MTRES1 UBE2S XPOT KCNK12 NAT10 NDUFB5 RHOA TYW1 VCL NEMP2
DDX59 NUP210L TENT4A PRDX5 STEEP1 MIR99AHG TARS1 ZSWIM4 RNPEP ZFHX3-AS1 TRMT44 NDC1 GON4L EXOC4 AP4B1 NAP1L1 SBNO1-AS1 CCR10 TTC23L TFDP1 FRMD5 SNORA13 TAS1R1 RPL7L1 SLC30A6
SPRED1 PPFIBP1 ZFX PUM3 DNAJB2 ACIN1 AKR1C2 GRHL1 ENSG00000196295 SREK1 PSMC4 PCBP3 RXRA RPL7 LARP1B CYP39A1 SPTLC2 RPL13 CUL2 BCKDHA PRKDC ENSG00000213904 C1R POLB VTI1A
MIR4757 GOLGA2 TSTD3 RPL4 HCG27 ENSG00000197099 LASP1 ASPSCR1 COX20 ENSG00000276528 USP22 ATXN10 ENSG00000235910 LNC-LBCS CYB561 PLEKHG2 PIRAT1 HIBADH SCRIB HIVEP3 SLC60A2 FUT8 ENSG00000204365 ATG14 ZRANB2
LINC01700 TOR3A EZH2 ENSG00000224620 SMPD1 MIA2-AS1 SCP2 VMA12 MHENCR RBMX TEC BBS7 SPACA9 OGA C5orf24 PYCR1 LINC-PINT APBB2 TMSB10 ANKRD1 DUSP14 FIBP BHLHE40 TMEM106C BEND6
AMN1 ENSG00000280129 COL4A2 ITFG2 MAGOH-DT PLEKHM3 ENSG00000253227 AC080129.1 NEIL1 ZBTB35 SASH1 G3BP1 DRC11 SH3KBP1 VPS37B PLA2G4A ENSG00000231304 DPH7 DDX21 TXNRD1 KRT7 THAP4 NAB2 ENSG00000236751 ARID4A
NPAS2 AL035427.1 CNGB1 ENSG00000275419 NUP42 HSF2BP AL137856.1 ENSG00000275646 TUBA3FP DPY19L2 C15orf61 SERINC3 BAHD1 RPS18 ENSG00000249069 IMPA2 NDUFAF1 CPEB1-AS1 ARL6IP6 LINC03140 ZNF217 PHLPP1 DDX31 ALYREF LOC100419318
P4HA1 ADGRG6 TRAPPC8 AC073530.1 BET1 FBXO31 TGIF1 GIPC2 ZNF2 SNX30 TRNT1 PTGES3L-AARSD1 PTPRG KCNAB2 PALMD AHI1-DT NUP98 AP3S1 OLR1 EIF2AK4 ERVK3-1 MIOS LAMC1 LINC01483 ZNF785
RNVU1-6 CYP51A1-AS1 PSMD12 PIM2 ENSG00000198948 SLC25A39 MAP3K4 WFDC3 ATF1 AKAP1 RNU6-826P COMTD1 CIZ1 MIR5580 TRIM27 CAB39L ATP2B4 PTGR2 MLPH HYKK TAGLN2 FANK1-AS1 BOLA1 ACAA2 ZNF266
ZNF280D TAX1BP1 CCNB2 DAPK3 TBX5 RNU5E-4P PDRG1 ITGB1BP1 NCLN ERBB2 TEX26-AS2 ENSG00000279086 GIPC1 CATIP CLYBL ENSG00000188477 ABCB8 NEDD8 ENSG00000267059 BCL2L13 KITLG SH2D3C SUV39H2 SRXN1 ZNF670
KANSL3 MAGOHB ENSG00000261423 H2AC21 NCR3LG1 TSPAN4 EFCAB11 CCNT1 LSM5 PLA2G4C ATP8B4 RPL22L1 GALE OSER1 NELFE MCM9 RNPS1 MAFK LOC102723690 BDKRB2 FOXP4-AS1 PTGES2-DT TNFRSF8 NUB1 SNX13
ZSWIM7 ENSG00000269859 ENSG00000227492 PSMC2 ENSG00000279334 MRPL48 CLASP2 RB1-DT PHTF1 ENSG00000228485 ENSG00000267001 HSD17B4 ENSG00000267322 KCNAB1 UBE3B KDM4B CREM AC096992.2 GTF2B MIR762 ANGEL2 GAS7 C2 FBXL8 RNF166
MMADHC RMRP DENND3 RXYLT1 FLVCR1-DT MIR4435-2HG ATG2A ATF7-NPFF WDR62 MTMR7 UCA1 MAD1L1 FZD1 SNRPD3 YKT6 ZNF114 AC013394.1 KCTD6 NOTUM ERGIC1 PTPN11 RBM44 XRCC1 SCARNA20 RPAP3
CHST15 RNU6-1137P ARRDC1 KLHDC8A GSDMC RNASEK-C17orf49 BLOC1S1 ADAP2 SDHAP2 LRRC46 ZFP36L2 CENPBD1P CREB3 AC137630.3 SDHAP3 ENSG00000255198 MED1 CSRNP2 ZBTB20 AMBP TFPI2 XRCC5 LRRC37A3 CRYAB NCSTN
COPS4 AC044839.2 ITGB1-DT OAS1 CLIC1 RPL38 KNTC1 UTP23 NSD3 SLC41A2 CT83 OAZ3 DNAJC27-AS1 STARD3NL ATRAID NDRG4 POLR1C PAH ABCB11 TRIM24 HMGB1 RIN2 HMGCS1 LSR KMT5B
SLC20A2 ARHGAP11A ADAT2 EHF MR1 MMP11 NRAV RN7SL473P TREML4 CYP1B1 LOC100287290 SNRNP200 CENPQ ACVR1C ZBTB41 SPPL2B AC012065.1 USP10 ENSG00000267519 LRAT UBA52 ARHGEF12 RECQL RFX3 ENSG00000259269
ABCD3 RNU5E-1 RIBC2 EIF1AD PLK3 SNRPC IMPACT LOC105369147 HS3ST1 FAP ENSG00000224505 ENSG00000282827 FKBP14 TMEM141 WDPCP MIR4638 PSAT1 NOL4L ENSG00000229666 PHYKPL TMEM18 BBX ILF3-DT RASAL3 ZSWIM1
NAA80 RNU6-1301P FAM168B ARID1B PIK3CD-AS2 ENSG00000254367 LYNX1 ZNF587B PET117 ENSG00000264057 NIF3L1 ABCC5-AS1 PAPOLA ENSG00000279126 TNFRSF21 ABHD2 ANKRD11-AS2 IK GFOD1 XKR9 GULP1 AC008686.1 MYEOV PRKG2 IQCF1
BOD1L1 ARHGEF37 HRH1 NET1 TMPOP2 HOXC13 TRAPPC2B MINPP1 CORO1A DLL4 ENSG00000248807 TSEN15 ENSG00000254929 AC233992.3 NDUFB11 AL353651.1 STK32C ELL3 CFAP54 KCNIP2-AS1 KIF11 TENM3 ENSG00000272693 TRIP11 CRK
ZNF775 AF111167.1 PGRMC2 EHBP1 DNAJC9-AS1 ENSG00000178636 ENSG00000245552 RHOF DNAJB5-DT HSPBAP1 TMEM42 NRAS DHX34 CXCL2 ZNF460 RGMB-AS1 EDN1 MYL6B TIMP1 SEMA5B AL031432.3 MIR3678 ANKRD13A LINC01104 PTGES2
ISCA1 PFN4 ENSG00000254554 SLC25A42 YAP1 ALKBH1 EDEM3 CIB2 TRPM3 NUSAP1 ZNF585B LOC105372703 USP31 EHBP1L1 DUSP1 HECW2 ENSG00000253720 DUSP19 EFNA1 TXLNA AFG3L2 CNPY4 NOL8 ENSG00000257433 SCARNA16
PPWD1 ENSG00000224367 PI3 ENSG00000230710 EME2 ENSG00000166848 WASF2 DPY19L2P1 PKN3 AC012055.1 GRB2 ARRDC3-AS1 SNORD95 BOLA3-DT GPBAR1 PPP1R12C CTSC TAOK2 ENSG00000237004 ULK4 ALG2 PRKCH AC106028.2 TRCR1 OPN3
CLDN3 Y_RNA PFN1 SPRY4 MIR1282 DENND6A-DT PITX2 LINC02901 PUS1 NQO2-AS1 HSPB3 LOC100131496 MGAT1 RUSF1-DT NIPA1 WRAP73 ENSG00000257839 DAD1 ARFGAP1 LINC01531 FRMD4B ENSG00000263873 EIF4EBP2 LINC01970 ENSG00000186940
SLC18B1 PSIP1 LRP3 SESN2 PRKAR1A RAP2C ENSG00000280186 ARHGAP1 CCNH ADNP-AS1 H2AC12 TBC1D8B ENSG00000279962 PLXNB1 DYNLL1 ENSG00000259984 KRABD2 TMEM248 ENSG00000227175 POLD1 GADD45A EPC1-AS1 MATK MRPL19 B4GAT1
NRCAM RABGAP1L ENSG00000234967 ABCD1 FAHD2A PTPN21 PNRC2 AURKA DIPK2A AZIN1 CTHRC1 INTS6 ST13 EPM2AIP1 PKD1L2 HMOX1 ZRANB3 KRTCAP2 PEX3 RPL8 ENSG00000256861 MIR4524A DKK1 ISOC2 GTPBP6
ENTPD1-AS1 ENSG00000235214 DNTTIP2 ZNF843 IFT172 PHLDA1 FECH FGD6 ZER1 AC015911.5 CDC73 PRELID3A ENSG00000267140 SECISBP2 EGF TEF OSR1 SAMD4A BNC2 NOL3 ISG15 ENSG00000236663 FITM2 ENSG00000279865 WDR36
MIR142HG ENSG00000270689 DFFA RAB30-DT TIGD1 SLC7A7 ARMCX5-GPRASP2 UGGT1 AC243585.2 ING5 TTC39A IL6R C12orf57 KLF2 COMMD5 LOC124902108 TATDN1 MAD2L2 RAB35-AS1 ZMIZ1-AS1 ZBTB25 ZBTB5 AKR1B10 ATXN2 LINC02535
IRF1 HSD3B7 MCF2L2 TRAPPC5 MCRIP2 PITPNA-AS1 CCDC146 SRP19 METTL25B AP3M1 TIMP3 PRKCZ-DT CSKMT AL135905.1 PIAS1 CNTD1 NAGK ZC3HC1 EXOC3L4 RGS18 ENSG00000225880 EFNA5 ADM LINC00680 AHCY
TXNL4A RMND5A TRAJ5 ENSG00000250906 LOC100506271 TMEM109-DT PDXK APLF WDR45 CANX SDHA PDLIM4 UTP15 ACY1 NECTIN3 ATP5F1B ENSG00000280046 MRPS25 ENSG00000266913 MTARC1 LLGL2 AC243965.2 TMEM150B TYW1B ENSG00000281359
GCKR ENSG00000230515 TBC1D1 SLC25A5 TRIP4 MTA2 RAB11FIP3 PRORSD1P RPLP0P2 C2CD4A BIRC6 THAP9 BMI1 ZNF705A RNF181 ATF7IP ATP5ME CTU2 ABHD14A-ACY1 SLC35G4 ENSG00000249673 POC1A LIMA1 RNF121 AC005841.1
ZNF426-DT AMIGO2 NORAD PADI4 ENSG00000229386 PUSL1 ATP6V0C POLR2F ENSG00000227775 CKMT2-AS1 CSTB AP001619.1 SLC37A4 CCDC137 FASTK NEK1 AMZ2 H4C16 SYTL2 TMEM198B ATG4B PRMT3 DNAJA2 CPTP CHILL1
AL355073.1 RPS19 LINC03143 ALG5 PHRF1 USP37 GPATCH11 ZNF527 SNRPG ABCB6 SNORD45C ENSG00000272205 CDKN2A FHIP2A TTC14-DT AUTS2 GSTZ1 STX16 ZC3H12C XRCC4 CHD8 MAPK3 CEBPB-AS1 CSNK1A1 YY1AP1
ZNF185 LNCTAM34A CETN3 PRSS27 ENSG00000279235 AFG2A UMAD1 ZNF337-AS1 LIPT2 MAML3 LINC02984 SYPL1 HDAC3 CFL2 EMC2 CPSF3 RN7SL600P LNCATV MVK MIR3153 COX5A PDIA6 TXNL1 FNIP1 CHRAC1
BCL2 OTUD6B-AS1 VEZT LRRD1 ARMCX5 UNC93B1 ENSG00000258465 ATAD5 EXOSC4 C8orf33 KLHL9 FBXO34-AS1 PRORP ENSG00000283189 AC005920.4 SLC2A3 COMMD6 MCM3AP BAG6 BRD3 ATP2A2 MRPL1 TEX10 THAP7 SARM1
C9 EAF1 LYPD5 EGLN3 LOC100128674 STAU2 UBAP1 RNF139-DT ZBED5 SLC28A1 AC003965.2 SNORA21 DYNLRB2 FYCO1 BCL2A1 VPS28 CSE1L SLC50A1 ZNF566 PDE2A AIMP2 AC092807.3 TRIB2 EIF3J-DT ITGB1
AASDH CDT1 ENSG00000235955 PLCD1 PHF20L1 DUXAP1 RIOK1 SDC2 HNRNPH3 CHKA PSMA2 RNU6-835P CPD AC012150.1 TMEM109 SRGAP2 LMO2 ENSG00000240708 KLHL25P1 NDUFA10 SPESP1 DTWD2 H4C8 ALKBH3 MED11
PAF1 IPO7 ENSG00000258509 VAPA SMG6 PCDHA10 LOC124906712 CLGN ENSG00000228265 RUVBL1-AS1 HOXA5 GGA3 TSNAX MIA3 ANKRD37 SQLE DLGAP1-AS6 LINC00667 EPDR1 STAM-DT ENSG00000255045 INTS1 RPL36 LIAT1 CCDC15
C1orf167 TSPAN7 RIGI SLC5A2 NR2F1 ENSG00000273674 ELP1 SIRT5 WDR19 UNC45A SLC60A2-DT CCND1 RABGGTA SOX17 ENSG00000272192 SEC14L1 ENSG00000167807 ZFAND4 ENSG00000262728 LINC02882 OCIAD1 CASP4 DDX55 ENSG00000214145 NDUFAF3
ZNF778-DT DCBLD1 DNAJC2 B4GALT7 EFEMP2 S100A11 IFFO1 AC109462.1 ITGA4 CDCA8 IL5RA CBARP FBXO45 VWA7 USP7 RIDA CXXC1 MIR6821 GPATCH2L TMEM237 AL360012.1 YIPF5 ENSG00000258989 TDO2 ENSG00000271938
IMP3 ENSG00000245281 ATP11B AL645939.4 DDX18 BBS7-DT TMEM44 TRMU RHBDD3 H3C7 ENSG00000267905 PPARD QPCTL RNU6-199P CCN1 REXO5 FRMD3 ENSG00000275645 MIR1302-3 KCNE4 SFPQ ENSG00000224157 REXO4 AC010976.1 ARHGAP26
TUBB3 WDR41 MCC SLC4A11 RPS27A AC093152.1 PHTF2 SMARCAD1 POP4 ENSG00000205464 ANXA2R-AS1 TIPIN KIAA0586 BCAR3 UTP4 FCHSD2 SLC27A1 SYT17 DCAF8 OSR2 AP004609.1 ENSG00000231154 CKAP2 AK7 LARS1
FERMT3 ZNF441 CENPS-CORT SERF2 ENSG00000272645 PEX2 SLC49A3 MAPK8 ENSG00000275674 MIR7-3HG CD2BP2 SHROOM2 NSMAF RPL12 LINC01275 TUBA1B AL442128.2 GNL2 PPIL3 LTBP1 OSBPL10 ENSG00000280744 ENSG00000279602 MLKL TTC4
BDNF RACGAP1 ENSG00000227540 WDR25 BMPR1B TMEM132B ITGAE XBP1 KRCC1 ITGB4 TK1 CREB3L2 CDC42SE2 ZNF672 ENSG00000213033 ENSG00000229947 TOP3B EPS15 LINC01907 LONRF1 BACC1 ANGEL1 SEC61G-DT RASAL1 FABP5P3
TMT1B FEM1A ZDHHC5 ENSG00000259712 MIR22HG RPL28 ABHD13 TMEM231 LINC01387 GUF1 AC242426.3 NCAPG2 PLEKHH3 ING1 GPBP1 NINJ2 ENSG00000276991 ENSG00000272734 JMJD6 TGOLN2 LRRC8A BMP6 UMPS PNPLA1 CCDC66
MIR5091 GATA6-AS1 ERCC1 LOC124902629 TIGD2 KCTD2 NECTIN1 LINC00570 BNIP3 SH2D5 SPATS2 CHIT1 AGAP2-AS1 LINC02817 AOPEP NAMPT-AS1 ATAD2 CLPTM1 CATSPERE HEATR1 LRRC23 ENSG00000223734 HES1 FAR2 FBXO48
EBPL COPS9 RAD51C ENSG00000226803 TCF3 HARS1 ENSG00000270177 ENSG00000242242 AC020551.1 DTNA TCOF1 AL691482.3 ATG10 ELAPOR1 AC062015.1 UQCR10 SLC25A28 STK38L R3HDM2-DT TMEM92 TBL1XR1 KPNA2 C11orf91 ENSG00000259316 ZNF691-DT
EIF5A2 LINC02987 RN7SL299P ENSG00000133961 ENSG00000270316 IQCH ZNF331 ZNF226 DAP-DT SAT1 NKIRAS2 NUP88 DDX51 AC013248.1 AC008735.2 RNVU1-14 CR1L GALNT9 PELI2 ENSG00000258082 H2BC17 SLC25A24 OSBPL9 SMG8 SLC38A9
KAT8 NOL10 WDR44 RPL26 SPHK1 CCT4 ACP1 AP2B1 DPY30 RN7SL672P TOB1-AS1 ENSG00000283563 DHRS4L1 PARP14 GPT2 GTF3C1 GKAP1 PDE6D NUP160 EFR3B DOC2A SLC2A2 STIP1 FOXA1 KDELR1
ENSG00000250815 AC082651.4 AC084082.1 EDIL3 SH3TC2-DT LRP8 RHOXF1P2 OXNAD1 EGOT EMC1-AS1 AL139412.1 CCDC51 C22orf23 PKMYT1 DCP1B EDEM2 ANXA4 EVA1C SCAF11 POLH PRPF6 HADHB LINC02846 DDR1 ZCRB1
ENSG00000255139 LARP4 NABP1 HACD1 VPS51 RPS10 UFC1 POLR1A NSMCE4A POPDC3 ZNF252P-AS1 LRRC40 TAX1BP3 PPFIBP2 ATP6V1A FRG1JP DUT MNX1 AP5B1 MBOAT7 KIR3DX1 PPP3R1 UQCRC1 TSPYL2 BCAS2
CDR2 NEK7 SCYL3 PCID2 DDIT4L RPL23AP82 ST8SIA6 ROR1-AS1 LURAP1L-AS1 AC242426.2 PTCHD4 FAM13B DHFR DUSP13B CORO6 PRKG1-AS1 PNPLA4 NLGN4X C12orf56 ZNF562 SNRPD1 ENSG00000255517 ENSG00000230465 GEMIN6 ARIH1
BPHL ENSG00000259577 HNRNPF GDA AC008734.2 NSMCE2 CCDC125 LOC101929270 SLTM TARID CRHR1 ENSG00000248846 EXOC7 MAP3K9 ENSG00000228175 SOCS3-DT PPP6R1 DIABLO APOL2 ENSG00000233491 FTO ENSG00000278999 ENSG00000272282 UPP1 IREB2
CLIC4 DEPP1 AL050403.2 PLAUR APOE RFX2 ENSG00000259475 GVQW3 MIER1 FICD SLC2A4 ZNF516 OSBPL3 HNRNPC AL928654.2 FAM110A RPS15A MFSD6 NXF1 VSNL1 ASH1L MED14 ZNF341 PLSCR1 AC005696.1
PRIM2 BMS1P4-AGAP5 AIRIM GTF2IRD1P1 UGT2B7 AC135050.5 ENSG00000236677 PHAF1 CD68 ADAMTS1 PAK1IP1 PRICKLE1 OSGEPL1-AS1 LTAP1 INO80 PIP4K2B ENSG00000280671 PGP CHD1 GTF2A2 CPSF1 BCO1 RHOC ZNF514 AC017015.2
SETDB1 TNPO3 KLHL7 CEP55 COPA GAA FPGS FHIP1B RRP9 HNRNPK DST HM13-AS1 ENSG00000223791 BLOC1S2 RNU6-819P ADD1 TPP1 MGA ENSG00000251445 ADAT1 IL15 ENSG00000273004 OSMR NR4A1 LRRN1
RCHY1 AC123595.1 SON AC008764.6 ENSG00000278952 SPCS2 PRICKLE3 MAPK6 TRAP1 THUMPD3 ZNF566-AS1 CNBD2 LOC101929532 TMEM263 ANKRD13B IGFBP4 DNAJC10 PCGF2 ANKRD31 MAP2K4 TRAF2 ATXN2L INTS3 PAWRP1 CHD2
